# Preeclampsia_Placenta_GSE4707

Organism: Homo sapiens
Source: Harmonizome dataset GEO Signatures of Differentially Expressed Genes for Diseases
Set type: disease perturbation
Association: gene-disease associations by differential expression of gene following disease perturbation
Measurement: gene expression by microarray

Increased expression (300):
ASPM, WARS1, WDR74, TMEM14A, EPHA1, PCMT1, IRX4, ETS1, SF3B3, NPY1R, NDST1, SOX17, SLC40A1, PPHLN1, MAML3, RPL3, TRNT1, PMM2, HAPLN1, EEF1E1, PSPC1, CADPS2, MNMIP1, CYB5D1, IL12B,
ZNF519, HMGA1, BACE2, CEP89, MPL, AP3B1, RRAGB, SNX2, LSG1, CYP4Z1, CCDC89, PGM5, ISOC1, CCND1, PPP1CC, CAND1, PHOSPHO2, UBC, RPS2, SP7, RBMS2, CALB1, DSCAML1, MED1, SNRNP25,
FKBP15, NPVF, LUC7L, SLC25A37, MFAP2, RPS6KA2, RYK, MRPS9, ULBP3, MYO19, HTRA1, RNF130, AR, CITED1, BRD4, ERLIN1, EPB41L1, RNASEH2C, LIMCH1, NSUN6, TAGLN2, ACBD4, EML2, AHCTF1, NRTN,
RAB22A, C10orf53, MARCHF6, GALNT17, CXCL1, SPCS3, SCMH1, NRF1, TNK2, STAC2, PRPH, RGS1, CAST, SERBP1, PSMB7, CDH18, CES5A, KCNB1, LRRC27, MBP, SKIC8, TSPAN9, RAD17, ZCCHC8, SERPINB9,
LOC81691, FAT2, ASB18, OSBPL11, NIPA1, RBPMS2, ZKSCAN3, LRRC1, ABCB11, GPATCH3, USP42, STK4, ADAMTSL3, HLA-B, GBF1, RAD54B, CD300C, SEC24B, TNFAIP6, KCNAB1, ABCC10, EP300, FUBP1, ADCY7, DMC1,
SNU13, SUMO1, TCF25, RASA3, PGLYRP4, PCED1B, VDAC1, GAL3ST2, PRMT3, CADM2, SEPTIN7, GPR173, ANXA1, SLC6A7, WSCD1, CAPN2, MTMR3, SRCIN1, AEBP1, LYPD3, MYOF, PGBD2, PDZK1IP1, LTBP2, TATDN3,
DNAJC6, CEP63, CTHRC1, BCAS2, PES1, PPP2R5E, FBRS, VPS35L, CCPG1, NGLY1, ATP2B3, LIPH, PCNA, PLBD1, TNP1, DNAJC3, UBQLN1, DNAJC7, PTGS1, WDR82, ZNF440, UBA52, CD9, EPG5, ZNF275,
PAK5, BLTP1, C17orf58, GPSM3, OXR1, MICAL1, TPP1, PLVAP, GTF2F1, BRI3BP, CCT2, SPIN4, ENO2, MAP3K10, PRH1, AGRP, RGS2, H1-10, ITFG2, VPS41, SCRN2, TNFAIP2, EMP1, NPAS2, GPRASP2,
COL27A1, PIBF1, ADA, MCM4, SUPV3L1, NDUFA1, DHODH, GNAO1-AS1, HEMK1, B3GLCT, TMED7, ASXL1, SLC6A4, TNRC6B, ATP9B, BAMBI, NGDN, TMC7, CNEP1R1, SELP, CLINT1, PPFIA2, HSPA8, AKAP3, WDHD1,
ZNF397, DCP1A, CCNC, UBE2G2, SLC6A18, LPCAT4, ACSF2, SLC38A1, ATP5F1A, CA6, COPS7A, CD84, CTNND1, NCOR1, PSMD12, ANXA5, PSD3, TUBGCP5, CDC42SE1, FASTK, APOA5, BTBD3, SYT13, EIF4EBP2, ZMAT1,
NFAT5, CAMK2N1, MACROH2A1, ST3GAL4, CYP1B1, KLK13, FAM20B, TRIM32, MCMBP, MFAP5, LAPTM4B, STK10, LRRC28, OR10H3, DBP, SORCS3, METTL2A, SCNN1B, IGBP1, BDKRB2, GEMIN4, TEX10, TRMU, SRD5A2, MMP13,
CMTM4, CYP4F8, CHEK1, MARVELD2, DNAJB4, GDF3, NARF, FAM90A1, H6PD, NCOA4, RSBN1, CDKN1A, IL17B, CAV1, PPIA, SDR39U1, EOLA2, MGST3, KIDINS220, RPS16, ASPH, HTRA3, FAIM, GAL3ST3, LOC728637

Decreased expression (300):
RHBDD2, PDZD11, MARCHF2, PDE3B, RP2, TBC1D10C, SLC16A14, MSH2, CSNK2A2, TIMM17B, CLN3, RAP1B, ZNF584, PPOX, MMP8, ZNF383, AKR7A3, CHD6, AGPAT3, GNPNAT1, RBL2, UNC13B, TLR9, GGNBP2, GARS1,
FYN, SLCO3A1, EBF2, PNLIPRP1, ATP2B2, CLK2, FGG, CDAN1, PTPN9, PRRC2B, KIF1B, LIN37, CCDC80, CEND1, ANAPC4, ACTN3, SLC38A2, INHBB, ZBTB48, RAD23A, CCDC43, PNRC1, HSP90AB1, COL6A5, MLNR,
H2AX, CFAP68, RHOH, MYL12B, MICAL3, CCDC138, LTO1, ENY2, ADD1, UTP3, PAFAH1B3, DNAJC5G, FARS2, DNTT, ITGB1, FOXD3, CYP1A1, SETD4, TMEM14B, ROMO1, SYNJ1, MFSD1, ULK2, REX1BD, TLCD3B,
IRF6, MAP3K6, FCRL1, C11orf65, SIRPA, EGLN2, EGF, PI16, NOSTRIN, NRP2, ZNF274, ACAA1, RNPEP, PPP4C, ZNF354C, TNNI3, SEPTIN4, OR3A3, PRPS1, XRCC1, CDK16, TFDP2, EEIG1, USP15, GSTM1,
ZNHIT3, CSNK1G1, PSMD8, HEYL, OAF, GOLGA2, SATL1, PACS2, ABCB1, ELAPOR2, RNF182, SCLT1, ECD, HS3ST3A1, LOC257396, ATP5IF1, EBI3, SIPA1, TMOD2, ZMYND12, TSPAN15, BIRC5, IFT70A, HOXA6, HTR1D,
GNA13, BSG, TONSL, PARD3, F3, CIAO2B, OR51F2, MON2, ASB4, OR6B1, SULT1B1, PHLDA2, GPR88, NCKAP1, RHOBTB2, ZNF195, WNT8B, RNF144A, ZNF853, LILRB4, TNS3, TSSK2, TIMM23, ZNF347, PLAGL1,
VAMP8, C17orf100, LRRIQ1, RIOK3, SH2D4B, MTMR4, SLC23A2, CHRNA10, PGLS, OVCH2, IL11, CITED2, PBLD, TMEM9, KRR1, GPR101, TRANK1, MEAF6, LTA, ECSCR, YTHDF3, FOXK2, PSKH1, COQ8B, IL17D,
STAM2, TAAR2, FGF10, FKBP2, ALB, SACS, SLC22A5, PPFIBP1, HNRNPC, SCN3A, PAPPA2, WFIKKN2, DHX37, ADCY8, LNX2, APC2, ESRRA, NKAIN4, PTPN2, RASGRP2, SUMO3, SMARCD1, CTSV, PLXND1, VCAM1,
RBM34, OR4D10, CYP4F2, OR52B6, SLC35A5, TUB, F2RL2, COPS4, GPAT4, PPIL2, SIRT5, MINAR2, POP7, RPS6KA5, HNRNPH2, NPM1, SLBP, ZNF830, SSTR2, KDM3A, GRID2IP, MECOM, MRGPRX3, SLC32A1, CEP192,
CALML4, GPAT2, PLK4, ZNF354A, LYG1, EXOC2, CPSF6, KCNK6, ANKRD52, DRD2, COMMD9, SCARB2, CMIP, SMOX, PCGF3, KIF14, RSPRY1, PTPN4, TNS1, INAVA, LPIN3, FGL2, STOX2, UNC5C, TRIM28,
RFC3, DHX8, PTPN18, PPP1R2C, CSPP1, SLAMF6, OAS2, TRIM14, CD209, PTGDS, ARAP3, APOH, MATN2, INIP, BTRC, RPS19, VWA3A, SH3GLB1, TNNI1, AVPR1A, TMEM176A, PSMD2, WDR45, GNPDA2, TBC1D20,
CYB5R4, ZNF629, DDR2, SLC12A2, RELL1, SIDT2, PIKFYVE, COQ5, GFRA3, TPX2, GRINA, GPX4, RNF14, PCLAF, B4GALT7, POLR1HASP, RAB6B, SLITRK5, APTX, BLNK, IFFO1, TEP1, C20orf181, MATK, LOC100128288

Study: GSE4707
Link: http://www.ncbi.nlm.nih.gov/geo/query/acc.cgi?acc=GSE4707
